Organism: Homo sapiens
Source: Enrichr library GO Biological Process 2026
Set type: genes annotated to a Gene Ontology biological process
Resource: http://www.geneontology.org/

Genes (19):
- GBA1 (glucosylceramidase beta 1)
- ST6GALNAC3 (ST6 N-acetylgalactosaminide alpha-2,6-sialyltransferase 3)
- ST8SIA6 (ST8 alpha-N-acetyl-neuraminide alpha-2,8-sialyltransferase 6)
- SCARB2 (scavenger receptor class B member 2)
- ABCA2 (ATP binding cassette subfamily A member 2)
- B4GALNT1 (beta-1,4-N-acetyl-galactosaminyltransferase 1)
- ST6GALNAC6 (ST6 N-acetylgalactosaminide alpha-2,6-sialyltransferase 6)
- NAGA (alpha-N-acetylgalactosaminidase)
- ST3GAL4 (ST3 beta-galactoside alpha-2,3-sialyltransferase 4)
- PIGW (phosphatidylinositol glycan anchor biosynthesis class W)
- ST6GALNAC4 (ST6 N-acetylgalactosaminide alpha-2,6-sialyltransferase 4)
- B3GNT5 (UDP-GlcNAc:betaGal beta-1,3-N-acetylglucosaminyltransferase 5)
- SCCPDH (saccharopine dehydrogenase (putative))
- PGAP3 (post-GPI attachment to proteins phospholipase 3)
- ST3GAL6 (ST3 beta-galactoside alpha-2,3-sialyltransferase 6)
- GBGT1 (globoside alpha-1,3-N-acetylgalactosaminyltransferase 1 (FORS blood group))
- FUCA1 (alpha-L-fucosidase 1)
- GBA2 (glucosylceramidase beta 2)
- ST3GAL2 (ST3 beta-galactoside alpha-2,3-sialyltransferase 2)

Gene set: Glycolipid Metabolic Process (GO:0006664)
